edematous embryo
Xenopus tropicalis, Xenbase phenotype annotations

Abnormal accumulation of fluid in embryo.

Identifier: XPO:0141331
Synonyms: edema in embryo; oedema in embryo

Genes whose perturbation gives this phenotype (7):
- cep192 (centrosomal protein 192kDa): CRISPR PMID:34548398
- creld1 (cysteine rich with EGF-like domains 1): morpholino injection PMID:37947183; CRISPR PMID:37947183
- ift172 (intraflagellar transport 172): CRISPR PMID:34548398; morpholino injection PMID:34548398
- ift70a (intraflagellar transport 70a): CRISPR PMID:34548398
- cfap20 (cilia and flagella associated protein 20): CRISPR PMID:34548398
- tbx5 (T-box 5): CRISPR PMID:30352852
- ift80 (intraflagellar transport 80): CRISPR PMID:34548398; morpholino injection PMID:34548398
